Organism: Homo sapiens
Source: Harmonizome dataset PFOCR Pathway Figure Associations 2024
Set type: pathway
Association: protein-pathway associations extracted from figures in published literature
Measurement: association by literature curation

Genes (18):
- NLK (nemo like kinase)
- EGF (epidermal growth factor)
- MPI (mannose phosphate isomerase)
- MOS (MOS proto-oncogene, serine/threonine kinase)
- CD14 (CD14 molecule)
- FOS (Fos proto-oncogene, AP-1 transcription factor subunit)
- CR2 (complement C3d receptor 2)
- EGFR (epidermal growth factor receptor)
- TNF (tumor necrosis factor)
- JUND (JunD proto-oncogene, AP-1 transcription factor subunit)
- NGF (nerve growth factor)
- ATF2 (activating transcription factor 2)
- GCK (glucokinase)
- FAS (Fas cell surface death receptor)
- MYC (MYC proto-oncogene, bHLH transcription factor)
- MAX (MYC associated transcriptional regulator X)
- SRI (sorcin)
- RAD1 (RAD1 checkpoint DNA exonuclease)

Set: PMC3151497__F3
MAPK signaling pathway (Pathway Figure Optical Character Recognition, )
Study: PMC3151497
Link: https://pfocr.wikipathways.org/figures/PMC3151497__F3.html
